Transcription factor: ZNF302 (zinc finger protein 302)
Species: Homo sapiens
Database: ChEA3, GTEx co-expression library
Content: the 300 genes whose expression follows the factor's most closely across GTEx samples

Co-expressed genes (300):
ZNF181, ZNF594, ZSCAN30, ZNF285, CLIC1, MTERF2, COA5, ZNF605, ARPC2, ZSCAN26, GNAI3, ACVR2B, ARF6, GNB2, ZNF32, TARS3, TBC1D10A, SLC2A11, ZNF248, BIVM, TMEM161B-DT, ZNF510, ORMDL2, H2AZ2, RAB35,
METRNL, ZFP2, PTBP3, CDC42, ELF4, VN1R1, GATAD2A, OTUD6B-AS1, RPAP2, SERPINB8, MISO1, TOGARAM1, TSPO, RAB8A, EIF4A3, SNRPB, COX20, OSTF1, ZNF471, ARHGDIA, ZNF780B, ITPRIP, ZNF566, TNFRSF10A, LINC00667,
PPP4C, RSAD1, ZNF721, C3orf18, RPRD1A, VAPB, NR2C1, CHIC2, ZNF253, NOD2, ZNF540, ZNF638, KLHDC1, ZNF112, ZNF37A, PLP2, ZNF404, EIF4A2, CAPS2, SH3BP1, TMEM179B, TLE3, UQCC1, EIF6, DENND5B,
ZNF30, ZNF493, CECR2, ANO10, ZBED8, DHX8, ZBTB41, ZNF585A, CAPG, ZNF529, BCL10, ARPC4, ZMYND11, ZNF415, PPP1R9A, SLC25A27, ICA1L, CD99P1, ZNF835, KPNA5, CASP4, SH3BGRL3, ZNF177, ZNF175, NECAP2,
DIS3L, NEURL4, ELF1, DNAJC27-AS1, NDUFAF6, ZNF781, RWDD3, RNF135, ANKRD26, HERC2, TRADD, KBTBD3, ZKSCAN8P1, TTC28-AS1, PTGR3, DTX3, ZNF334, CMTM6, PPP1R3E, PRKD2, APRT, BAZ1A, ZNF542P, ATP11B, GGT7,
CIPC, NDEL1, RNF146, PLK3, STK24, AMIGO1, ZFP37, APEX2, ZNF549, USP22, LUC7L3, RBM4B, TMEM154, REEP4, UPF3A, TAGLN2, SF3B4, ACTR3, ZDHHC17, IQGAP1, IGIP, RBFADN, GNA15, UCK1, ZNF528,
CAPZA1, USP47, CD44, MTA2, SCAMP2, MICAL3, RIT1, RAP2B, TMEM102, GPALPP1, ZNF217, PTCD3, GFOD3P, SERTAD2, FRA10AC1, ABHD5, PGLS, FAM110A, ATG7, PCBP4, ZNF37BP, ZNF418, TUT7, GRN, PGM2,
TBC1D2, MSANTD4, CAPRIN2, EPM2AIP1, ZNF680, ZNF410, ZNF585B, ZNF606, TSC1, ZNF527, KDM5A, TP53, FAN1, FXYD5, ZNF532, PARP2, ZNF470, NBEAL2, SUPT7L, THAP5, TSPAN14, ZNF568, ZNF25, TECTA, MRPS25,
SH3GL1, MFSD1, CTDP1, SLC10A3, VTI1A, TNKS, SPIN3, PLA2G12A, NBEA, PYCARD, NDUFA5, PIM1, DNAAF9, NRM, EFNA4, ARPC3, LINC02693, TTC7B, MPZL3, SLC71A2, DTX2, SLC25A43, KLHL22, MATR3, ZNF583,
N4BP1, ZBTB7B, CD82, TRIM23, MYL12B, ZNF197, ZFP3, SNHG33, POGZ, POLR3F, IFNGR2, KIAA0408, SLC27A1, MBD2, POMGNT1, CHIC1, TEN1, RIPK2, GPRASP1, LRRC57, CLASP2, BIN3, CDCA4, TNRC6A, DCAF8,
CDC42BPA, MAPK7, PYGO1, SLC25A5-AS1, KIF1B, RNF144A, ZNF772, MED8, PGBD1, POMGNT2, EIF4A1, ZNF582-DT, ZNF420, ZNF436-AS1, TCAF2, TJAP1, DGKA, ZNF547, NAPEPLD, TGFB1, GIN1, COP1, B3GALT4, CASTOR3P, PNP,
ZFP28, SMIM8, MACROH2A1, ARL14EP, RUFY2, TIGD7, ZNF24, MCUB, MIR4458HG, E2F2, ZNF800, CASD1, RPS6KL1, DAPP1, ANKRD46, RAB9B, TMEM120B, KCTD6, TICAM1, POU6F1, XXYLT1, ZNF517, PSMD9, ZC3H8, ZNF419
